transferase activity, transferring sulphur-containing groups
Escherichia coli K-12, Gene Ontology annotations

Catalysis of the transfer of a sulfur-containing group from one compound (donor) to another (acceptor).

Identifier: GO:0016782
Parent terms: is a transferase activity
Child terms with annotated genes: sulfotransferase activity (2); CoA-transferase activity (9); sulfurtransferase activity (19); alkylthioltransferase activity (2)
Aspect: molecular function
Evidence codes: IEA electronic annotation

Genes annotated directly (1):
- caiB (gamma-butyrobetainyl-CoA:carnitine CoA transferase): enables, IEA

Further genes annotated to more specific terms (29):
atoA, atoD, bioB, caiD, citF, csdA, fdhD, frc, glpE, iscS, lipA, miaB, mnmA, moaE, moeB, pspE, rimO, scpC, sseA, sufS, thiF, thiG, thiI, ttcA, tusD,
ydiF, yfdE, ygaP, ynjE
